microRNA set: negative regulation of proteasomal protein catabolic process
Species: Homo sapiens
Database: miEAA, miRPathDB GO Biological process mature

microRNAs (1):
- hsa-miR-615-3p
